Organism: Homo sapiens
Source: Enrichr library Rummagene kinases
Set type: gene sets mined from supplementary tables of open-access papers
Resource: https://rummagene.com/

Genes (43):
- HAND2 (heart and neural crest derivatives expressed 2)
- COL5A1 (collagen type V alpha 1 chain)
- IFITM2 (interferon induced transmembrane protein 2)
- COL3A1 (collagen type III alpha 1 chain)
- PITX2 (paired like homeodomain 2)
- CCDC80 (coiled-coil domain containing 80)
- KCTD12 (potassium channel tetramerization domain containing 12)
- HOXA13 (homeobox A13)
- FLT1 (fms related receptor tyrosine kinase 1)
- ALDH1A2 (aldehyde dehydrogenase 1 family member A2)
- NRP1 (neuropilin 1)
- ZEB2 (zinc finger E-box binding homeobox 2)
- CXCR4 (C-X-C motif chemokine receptor 4)
- ALCAM (activated leukocyte cell adhesion molecule)
- COL6A2 (collagen type VI alpha 2 chain)
- HMGA2 (high mobility group AT-hook 2)
- LGALS1 (galectin 1)
- COL1A1 (collagen type I alpha 1 chain)
- DKK1 (dickkopf Wnt signaling pathway inhibitor 1)
- CRHBP (corticotropin releasing hormone binding protein)
- BEX1 (brain expressed X-linked 1)
- PRRX1 (paired related homeobox 1)
- VIM (vimentin)
- COL1A2 (collagen type I alpha 2 chain)
- COL4A1 (collagen type IV alpha 1 chain)
- PCOLCE (procollagen C-endopeptidase enhancer)
- TWIST1 (twist family bHLH transcription factor 1)
- HS3ST1 (heparan sulfate-glucosamine 3-sulfotransferase 1)
- GYPC (glycophorin C (Gerbich blood group))
- PHLDA2 (pleckstrin homology like domain family A member 2)
- POMP (proteasome maturation protein)
- TIMP3 (TIMP metallopeptidase inhibitor 3)
- TENT5A (terminal nucleotidyltransferase 5A)
- COL4A2 (collagen type IV alpha 2 chain)
- NRP2 (neuropilin 2)
- COL6A1 (collagen type VI alpha 1 chain)
- BEX2 (brain expressed X-linked 2)
- IFITM3 (interferon induced transmembrane protein 3)
- PDPN (podoplanin)
- COL6A3 (collagen type VI alpha 3 chain)
- MEST (mesoderm specific transcript)
- TFPI2 (tissue factor pathway inhibitor 2)
- S100A6 (S100 calcium binding protein A6)

Gene set: PMC9109599-EMS143927-supplement-Supplementary Tables.xlsx-Table 2C-Table 2C Marker Genes Adj P Value 0 05 In Either KDR ALDH1A2 Or KDR ALDH1A2 Cells KDR
Study: PMC9109599
